Organism: Homo sapiens
Source: miEAA, miRTarBase mature

microRNAs (7):
- hsa-miR-6836-3p
- hsa-miR-8064
- hsa-miR-6890-3p
- hsa-miR-1304-3p
- hsa-miR-5571-5p
- hsa-miR-26b-5p
- hsa-miR-3152-5p

microRNA set: LCAT
